Hist1h2bp (H2B clustered histone 22)
Mus musculus, RegNetwork

Targets (13):
- Hdac4 (histone deacetylase 4)
- Hdac5 (histone deacetylase 5)
- Hdac2 (histone deacetylase 2)
- Dlg4 (discs large MAGUK scaffold protein 4)
- Hdac8 (histone deacetylase 8)
- Hdac11 (histone deacetylase 11)
- Hdac10 (histone deacetylase 10)
- Hdac1 (histone deacetylase 1)
- Hdac7 (histone deacetylase 7)
- Hdac3 (histone deacetylase 3)
- Cdk9 (cyclin dependent kinase 9)
- Hdac6 (histone deacetylase 6)
- Hdac9 (histone deacetylase 9)
